# NCIH2052

Organism: Homo sapiens
Source: Harmonizome dataset CCLE Cell Line Gene Expression Profiles
Set type: cell line
Association: gene-cell line associations by differential expression of gene across cell lines
Measurement: gene expression by microarray

disease: mesothelioma (pleura primary) (Cell Line Ontology, CLO_0008042)

High expression (243):
POLE4, RAB1A, AOX1, ASAP2, LAMTOR1, GPR176, KCNS1, LOC100126784, OST4, TEX261, RRAS2, TOMM34, KRT33B, MTSS1, IFT46, AMZ2, RRM2B, GPN1, EIF5A2, GATD1, POLR3G, KIRREL3, CORO1C, ASAP1, ACOT9,
MBOAT2, GPRC5B, DLG1, BAD, CDH4, DDB2, ADARB1, SMYD5, CNKSR2, ANKRD13A, CLIC4, PCID2, CARS2, KCNAB1, PNPLA4, BDNF-AS, NKX2-3, GCKR, ATL3, MATN2, SEMA4F, PDHA1, STXBP6, XGY2, HS1BP3,
RANGAP1, MIEF2, FNDC4, PSG5, ZIM2, SNX17, XRN2, CCBE1, PICSAR, EPG5, BTBD10, RAB1B, PTPRB, SYT9, ASAP1-IT1, DAPK3, RNF181, SERPING1, ETAA1, FADS3, MAPKAP1, EDA2R, ZHX3, SUCLG1, EHD1,
FOLR3, EGFLAM, EEF1D, GDF5, OXTR, KLHL29, ENTPD7, KRT34, TTPAL, EXT1, ECI2, TRIO, IL33, KCNJ5-AS1, ATP6V1E2, NFU1, PDILT, MOK, GABRA5, TMSB10, GABBR2, DPP9, ADAMTS12, SACK1A, WNK4,
CRIPT, TAB3, ZFPM2, NALCN, CENPA, CHMP6, SNTA1, CPA4, TRPC4AP, PLEC, TUBB6, HRAS, PLD5, YY2, HPCAL1, PI4K2A, EIF2B4, NAGK, DOCK9, FHL2, PDE2A, MGARP, NANS, COMMD1, MAPK8IP1,
CUL4B, MPV17, ZNF7, LOC100506870, BAX, IAH1, DUSP11, WDR70, ELK3, ULK2, KRTAP4-9, SNAPC2, DTD1, ZNF334, ACTR2, HCN4, CDH10, ESM1, MBTPS2, MSL3, CHRDL1, MAP3K7CL, WNT5B, TPD52L2, TXNDC9,
PFDN5, S1PR1, SNRNP27, PPP4R4, LINC00901, CFL1, CPNE3, ALDH1A2, ARSI, NPPB, FANCB, FBXO3, RBMS3, BCLAF3, ABCC9, DEMA1, NFASC, RAB2A, TMPRSS15, ANAPC15, LIMA1, CPNE1, TUBB4B, MYO10, SCARF2,
ILK, ATG13, SH3KBP1, BIRC5, ZFPL1, APLF, HACD4, PARP3, ADGRG7, CSMD3, PSG4, PLEKHG4, ZNF597, MRPL23, NRGN, SYAP1, DAW1, LPIN1, CDC42EP2, RARB, COMMD7, RIC8A, XG, POLR2E, FN3KRP,
CD177, ALKAL2, MED16, UAP1, CYBRD1, RNASEH1, RIPOR1, FBXW11, ELMOD3, TBL1X, MAP4K3, CAPG, HOXB4, INPP5A, NSFL1C, RAI2, NTF3, FEZ1, PTK2, TRIM58, CCT7, ASB1, PPP2R2C, PRPS2, PKIG,
SLC12A4, MPRIP, RAD23B, PRKAG1, OPCML, TSPAN10, TOLLIP, SIRPB1, RPS6KA3, ESYT3, COLEC10, FOXD1, ADAMTS6, PTPRR, RGS20, MB21D2, FBXL7, TMEM131

Low expression (562):
AKAP11, TOR1AIP2, PIGC, KLHL20, STX6, IVNS1ABP, EDEM3, TOR1AIP1, ODR4, NCR2, COP1, MRPS14, SAXO5, ACBD6, CEP350, IGLV3-19, PPEF1, LOC100507403, PRRG3, FAM20B, DARS2, CPT2, TRMT1L, LOC100505727, HTR1A,
ZGLP1, MIR9-1HG, GJD3, MYO1G, SHBG, LOC100505664, TPR, XPR1, ROM1, CCDC63, PYGO2, RO60, TSPEAR-AS2, ADGRG5, UNC5CL, DES, SSTR2, NTSR2, PRDX6, EDAR, SUCO, ZNF843, ZNF396, RFX1, AQP6,
WDFY3-AS2, IGF2-AS, SYNGAP1, MPLKIP, TOR3A, ZFYVE28, USF1, TSHZ2, KCNA10, CASTOR3P, DISC1, ERN2, LOC100134368, HILPDA, FLJ40288, WNK2, ETNPPL, C6orf15, LMNTD1, GPIHBP1, PER1, SLC51B, SUMF2, TUBGCP5, TMEM35B,
BRPF3, POM121L2, LOC100506571, ACOT13, UCHL5, SYCN, STUM, LINC00612, NPFFR1, RC3H1, TNNT3, TM6SF2, SPACA1, PROZ, PLEKHA4, RPGRIP1, KCNJ13, TTTY14, NUP42, CDHR2, SMG7, HHLA1, LOC285000, S1PR4, CUL9,
NFAM1, AGER, IQCF5, HTR1B, TPO, AQP1, KANSL1L, CENPL, NEURL1, LOC340074, KLHL31, RGN, PSPH, ZBTB20-AS1, PMPCB, LOC100506797, MYCBPAP, TBCC, LOC441204, MC5R, TM4SF18, SHD, OR12D3, TEK, LINC00307,
HEYL, C6orf136, CDC73, PLIN4, PM20D1, DHTKD1, ACOT12, ZNF786, ZNF252P-AS1, OVOL3, ANKRD60, SLC10A1, ZNF580, POLR2J4, IGHD, IL25, BCO1, RETN, GABRA1, ATF6B, HLF, FCGR2B, UCP3, ZBTB37, CMTM5,
C6orf47, FZD9, C1QC, EDN3, LUC7L2, KCNJ15, FCGBP, IFNG, USH1C, ART5, KRABD2, CHRM5, KLK3, PLCH1, TMEM69, WFDC9, NAPEPLD, ACVRL1, KIR3DL2, KDM5D, E2F3, TM2D1, NCKAP1L, MORC2-AS1, H2BC9,
KRTAP2-4, CIBAR1-DT, GPHA2, GRM4, OASL, FEV, RUNDC3A, SP4, KLHL28, TRAPPC14, CAMK2B, MAT1A, PADI3, CD6, ASB16-AS1, RARA, FBXO46, GUCY2D, SLC6A17, IL17A, SIGLEC16, GGCT, WAS, LACRT, RPP38,
ATXN8OS, MYOD1, LYSET, LVRN, HTR1E, TMEM198, SLC30A2, LOC100507419, NPBWR1, ESPNL, IGSF22, LOC100130264, AKR1A1, NEUROD6, CYP39A1, MYRF-AS1, DSCR4, CLEC3B, BBOX1, FBXO40, GIPC3, MUC5AC, IFNA6, LOC100506272, CLDN5,
SMYD1, TUG1, PLA2G4F, NT5C3A, MS4A4A, LINC00593, KMT5C, GSK3A, PRKCB, TJAP1, SPN, SZT2, ART1, PARS2, IP6K3, H2BC10, SSUH2, GARIN4, TGM6, TACR2, COX19, TMEM80, CLDN19, NDUFB4, DPM3,
AGPAT1, ABHD16A, GRM2, PRDM11, HYDIN, LOC401320, OARD1, BTNL2, BUD23, RBP3, LOC100505932, DNAH10, FAM90A1, FOXO4, CA7, BORCS8, BTF3L4, IFRD1, EPHA10, C20orf144, EFCAB12, COL24A1, SPINT3, TAF11, CYCS,
FOXG1, MYPOP, TMED4, MYH7B, HS3ST2, TBCCD1, IL2RG, SPRN, CAGE1, PNCK, PPP1R3E, ADCK1, CLBA1, LOC100507006, B4GALNT3, AFAP1-AS1, HIPK4, HAMP, IRF2BP1, FLNB-AS1, SLC5A11, PNMA3, OMG, GLRX2, ATAT1,
NF2, LOC100505515, CD33, CHST4, TSEN15, EDN2, NPY6RP, CD1B, ARHGAP33, SLC25A35, HOXD11, CHRNA4, ADAM28, LOC148413, ALOX12, CCDC57, ERVK13-1, GTF2A1, ACTR3B, ARID1B, PIK3R6, IL13, ZFP57, CIB4, DNAH9,
C9orf72, LSAMP, NKD1, GREP1, CACYBP, CSRP3, CFAP161, MKRN7P, KLHDC7B, IGF1, RNF122, MAGI1-IT1, RAX2, AIMP2, TYW1, LRRC10B, SPDEF, PLA2G2D, LOC285740, FOXP4, LOC285095, KIF25-AS1, HSD11B2, ADAM5, ANKRD33,
SDHAF1, CD80, CES4A, OR4D1, BAIAP3, KRTCAP2, TXNDC12, FMO2, SLC7A10, TMPRSS6, ZNF414, EPC1, KDM6B, KLC4, TNR, NSUN4, C22orf46P, DYDC2, ALPG, CA14, LPAL2, IHO1, NPY, WDR27, H2BC7,
TMEM209, RBBP8NL, GON4L, ATP7A, USP42, RALYL, C1orf162, SLC22A8, IFT74, COX6B2, GSG1L, H2BC3, LOC100506790, ECE2, DNASE1L3, PRKN, LINC00421, MIR205, FAXDC2, TMPRSS11B, CRTC1, LOC286178, LRRC17, SLC15A2, KCNA4,
ZNF3, GRIP2, ZBTB9, PRLHR, C9orf163, SRRM5, CFAP96, KCNRG, BSND, DYNC2I1, PLAA, ADAM6, OR2L2, SLC1A5, TASP1, ZSCAN1, SIGLEC6, TTN, SETD1A, CYP11B1, DNAAF1, TRAC, ARSF, TIFAB, KLF14,
TMPRSS2, DRC7, PAX8, KRT85, CYSLTR2, CAAP1, LGALS13, PIWIL4, SIGLEC9, ARMC7, LINC00305, CTLA4, SH2D1A, RSPO1, COL11A2, PGBDF, ADIPOQ, LOC100289361, DEFB119, CRCP, NBR2, TYROBP, OMA1, FGFBP3, GPR83,
CASQ2, SYT8, OR1G1, LOC155060, LINC00851, HBG2, DAP3, CDH23, EFCC1, GIGYF1, KCP, GHDC, ANXA13, CHRNE, IGLV4-3, GRIN3A, SWT1, KRT6B, COX7A2, RNF168, INSL3, H4C6, TEKT1, WDR38, HAVCR2,
CEBPE, GPBAR1, SYTL5, ST3GAL3, TP63, LOC339568, DNAJB9, CBR3-AS1, ACKR5, INAFM1, PNOC, CDSN, ZNF436-AS1, ICOS, ZNF800, C10orf95, EPS8L3, CD84, MPV17L, PCDHGA1, ST6GALNAC5, SERPINA9, MS4A6A, KRTAP4-5, CYP3A4,
MOAP1, POU1F1, CD3E, PLSCR2, LOC100506319, BHMT, VRTN, TIGD1, MYLK4, COX6A2, C16orf78, LY9, ZNF556, OR2H2, DIO1, NPIPB15, GFAP, SLC4A2, IGHV3-9, PMFBP1, ASZ1, XPO5, NSUN6, B4GALT3, ATP13A5,
FAM167A-AS1, GLA, FOXP3, SPMIP9, PNPLA7, NKAIN3, SAXO1, H3C2, TNPO3, PRM1, MESP2, ZBTB7B, TBR1, KMT2E, ZBP1, ZKSCAN3, MEGF11, JUNB, PAPPA2, CYP2C9, ZNF865, GAS7, ZNF295-AS1, FGF20, SCYL3,
RHBG, ACRBP, HMBOX1, TMEM60, RXRG, GPR88, ANKRD24, SELP, KLK4, FAM20A, CBY2, TRH
